microRNA set: PRKCB
Species: Homo sapiens
Database: miEAA, NPInter mature

microRNAs (8):
- hsa-miR-4299
- hsa-miR-1299
- hsa-miR-1324
- hsa-miR-433-3p
- hsa-miR-194-3p
- hsa-miR-1206
- hsa-miR-1272
- hsa-miR-374a-3p
